Organism: Homo sapiens
Source: Enrichr library Rare Diseases AutoRIF Gene Lists
Set type: genes associated with a disease
Resource: https://amp.pharm.mssm.edu/geneshot/

Genes (129):
GJB2 HP RO60 VIPAS39 EGFR ENDOU IDE SLC13A2 FOXI1 SLC22A12 KCNJ10 VDR TYR CA2 KCNQ1 GDNF BOLL SSB FAU RHAG CYP27B1 SLC4A7 KCNK5 MTOR POMC
SLC4A1 AGTR2 C2 SLC26A1 CIT DBP FRY RHBG GAL PTS PAM CPM SLC26A7 ITCH TG PRL RUNX2 GALNT3 SLC34A3 SLC4A5 SLC12A1 TF SLC7A7 SLC4A2 POLI
GPR4 CBLC ARC FAS CLCNKB C3 KIT SLC12A2 OCRL LGALS3 SLC2A2 ATP6V0D2 GAPDH RHCG PKD2 POLE MT-ATP6 RET UMOD CD4 IGF1R AQP4 ABR FGF23 SLC4A3
SLC26A6 SLC34A1 ATP6V1B1 SLC7A9 ABO MARCO MAG PAH DCT BSND SLC12A3 AQP2 CTNS KLHL3 SLC26A4 NUCLEOLIN G6PD ATP6V0A4 SLC26A2 ATR CAST CUL3 B2M MAL IGF1
CD19 SRI CRP AGA DMBT1 GALT SGK1 EPO PKD1 SLC4A4 JAG1 SLC12A7 GPT CLCN5 SLC9A3 BLM PKHD1 VPS33B BCR CLC BAD WNK1 REN PTH NOTCH2
ACE NODAL WNK4 TAT

Set: Renal tubular acidosis
